Organism: Caenorhabditis elegans
Source: Alliance of Genome Resources curated wild-type expression

Genes expressed here (54):
- cam-1 (Tyrosine-protein kinase receptor cam-1): (Nematoda Life Stage, in situ reporter) PMID:10556063
- ceh-100 (Homeobox domain-containing protein): (L4 larva Ce, expression assay) PMID:32814896
- ceh-18 (Homeobox protein ceh-18;POU domain protein): (L4 larva Ce, in situ reporter) PMID:32814896
- ceh-21 (Homeobox protein ceh-21): (L4 larva Ce, in situ reporter) PMID:32814896
- ceh-30 (Homeobox protein ceh-30): (L4 larva Ce, in situ reporter) PMID:32814896
- ceh-38 (Homeobox protein ceh-38;One cut domain family member): (L4 larva Ce, in situ reporter) PMID:32814896
- ceh-39 (Homeobox protein ceh-39): (L4 larva Ce, in situ reporter) PMID:32814896
- ceh-41 (Homeobox domain-containing protein): (L4 larva Ce, in situ reporter) PMID:32814896
- ceh-44 (Homeobox protein cut-like ceh-44): (L4 larva Ce, expression assay) PMID:32814896
- ceh-48 (One cut domain family member): (L4 larva Ce, in situ reporter) PMID:32814896
- ceh-54 (Homeobox domain-containing protein): (L4 larva Ce, in situ reporter) PMID:32814896
- ceh-58 (Homeobox domain-containing protein): (L4 larva Ce, expression assay) PMID:32814896
- ceh-6 (Homeobox protein ceh-6): (L4 larva Ce, in situ reporter) PMID:32814896; (Nematoda Life Stage, immunohistochemistry) PMID:11171402
- ceh-74 (Homeobox domain-containing protein): (L4 larva Ce, in situ reporter) PMID:32814896
- ceh-82 (Homeobox domain-containing protein): (L4 larva Ce, in situ reporter) PMID:32814896
- ceh-88 (Homeobox domain-containing protein): (L4 larva Ce, in situ reporter) PMID:32814896
- ceh-89 (Homeodomain-only protein): (L4 larva Ce, expression assay) PMID:32814896
- che-7 (Innexin): (Nematoda Life Stage, in situ reporter) PMID:19621339
- csk-1 (Serine-threonine/tyrosine-protein kinase catalytic domain-containing protein;Tyrosine-protein kinase csk-1): (Nematoda Life Stage, in situ reporter) PMID:12527374
- cylc-2 (Lipoprotein): (Nematoda Life Stage, in situ reporter) PMID:19875417
- dkf-2 (Serine/threonine-protein kinase dkf-2): (Nematoda Life Stage, in situ reporter) PMID:19671928
- dop-6 (G-protein coupled receptors family 1 profile domain-containing protein): (Nematoda Life Stage, in situ reporter) PMID:33378642; (Nematoda Life Stage, in situ reporter) PMID:27984591
- eat-4 (Major facilitator superfamily (MFS) profile domain-containing protein;putative vesicular glutamate transporter eat-4): (Nematoda Life Stage, in situ reporter) PMID:9870947; (Nematoda Life Stage, in situ reporter) PMID:33378642; 1 more
- exc-7 (RRM domain-containing protein): (newly molted young adult hermaphrodite Ce, expression assay) PMID:32550450
- flp-10 (FMRF-Like Peptide): (Nematoda Life Stage, in situ reporter) PMID:15236235
- flp-11 (SPLDEEDFAPESPLQ-amide): (Nematoda Life Stage, in situ reporter) PMID:15236235
- flp-8 (FMRF-Like Peptide): (Nematoda Life Stage, in situ reporter) PMID:15236235; (Nematoda Life Stage, in situ reporter) PMID:28143932; 1 more
- flr-4 (Serine/threonine-protein kinase flr-4): (Nematoda Life Stage, in situ reporter) PMID:15647385
- gcy-12 (Receptor-type guanylate cyclase gcy-12): (Nematoda Life Stage, in situ reporter) PMID:26434723
- glr-4 (GLutamate Receptor family (AMPA)): (Nematoda Life Stage, in situ reporter) PMID:11222641; (Nematoda Life Stage, in situ reporter) PMID:33378642
- gpa-18 (G Protein, Alpha subunit): (Nematoda Life Stage, in situ reporter) PMID:33378642
- ida-1 (Receptor-type tyrosine-protein phosphatase-like ida-1): (Nematoda Life Stage, in situ reporter) PMID:11086294
- lin-41 (Protein lin-41): (Nematoda Life Stage, expression assay) PMID:35622497
- mbr-1 (Mblk-1-related factor 1): (Nematoda Life Stage, in situ reporter) PMID:33378642
- mgl-3 (G-protein coupled receptors family 3 profile domain-containing protein): (Nematoda Life Stage, in situ reporter) PMID:33378642
- mps-4 (MinK-related peptide, potassium channel accessory subunit protein 4): (Nematoda Life Stage, in situ reporter) PMID:15799965
- nhr-67 (Nuclear hormone receptor family member nhr-67): (Nematoda Life Stage, in situ reporter) PMID:19641012
- nlp-3 (Neuropeptide-Like Protein): (Nematoda Life Stage, in situ reporter) PMID:30677018
- npr-1 (Neuropeptide receptor npr-1): (Nematoda Life Stage, in situ reporter) PMID:28143932; (Nematoda Life Stage, in situ reporter) PMID:19349961; 1 more
- npr-17 (putative G-protein coupled receptor C06G4.5): (Nematoda Life Stage, in situ reporter) PMID:27194330
- npr-5 (G-protein coupled receptors family 1 profile domain-containing protein): (Nematoda Life Stage, in situ reporter) PMID:19356718
- nssp-62 (Neuropeptide-Like Protein): (Nematoda Life Stage, in situ reporter) PMID:19875417
- pnc-1 (nicotinamidase): (Nematoda Life Stage, in situ reporter) PMID:24753121
- rig-1 (neuRonal IGCAM): (Nematoda Life Stage, in situ reporter) PMID:19341471
- rig-6 (Contactin rig-6): (Nematoda Life Stage, in situ reporter) PMID:19341471
- ser-2 (G-protein coupled receptors family 1 profile domain-containing protein;Tyramine receptor Ser-2): (Nematoda Life Stage, in situ reporter) PMID:14568548
- src-1 (Tyrosine protein-kinase src-1): (Nematoda Life Stage, in situ reporter) PMID:12527374
- sre-4 (Serpentine Receptor, class E (Epsilon)): (Nematoda Life Stage, in situ reporter) PMID:19875417; (Nematoda Life Stage, in situ reporter) PMID:29293491
- tax-6 (Serine/threonine-protein phosphatase 2B catalytic subunit): (Nematoda Life Stage, in situ reporter) PMID:11879652
- tyra-3 (G-protein coupled receptors family 1 profile domain-containing protein): (Nematoda Life Stage, in situ reporter) PMID:21412235
- ugt-50 (Putative UDP-glucuronosyltransferase ugt-50;UDP-glucuronosyltransferase;glucuronosyltransferase): (Nematoda Life Stage, in situ reporter) PMID:15693946
- unc-103 (Cyclic nucleotide-binding domain-containing protein;Potassium voltage-gated channel unc-103): (Nematoda Life Stage, in situ reporter) PMID:16399684
- unc-9 (Innexin;Innexin unc-9): (Nematoda Life Stage, in situ reporter) PMID:19621339
- wrk-1 (Ig-like domain-containing protein): (Nematoda Life Stage, in situ reporter) PMID:19341471

Structure: AUAR
Neuron, process runs with amphid processes but lacks cillialted ending
Identifier: WBbt:0003871
Parent terms: is a lateral ganglion right neuron; is a head neuron; is a AUA; is a embryonic cell
